Structure: V6R.pppa hermaphrodite
Species: Caenorhabditis elegans
Database: Alliance of Genome Resources curated wild-type expression
Description: Postembryonic large hypodermal syncytium, hermaphrodite
Identifier: WBbt:0004230
Parent terms: is a hyp7 precursor cell

Genes expressed here (1):
- egl-5 (Homeobox protein egl-5): (Nematoda Life Stage, in situ reporter) PMID:12791273; (Nematoda Life Stage, immunohistochemistry) PMID:10049576
